bone trabecula formation
Rattus norvegicus, Gene Ontology annotations

The process of creating a trabecula in the bone. A trabecula is a tissue element in the form of a small beam, strut or rod.

Identifier: GO:0060346
Synonyms: bone trabeculation; skeletal trabecula formation; skeletal trabeculation
Parent terms: is a trabecula formation; part of skeletal system morphogenesis; part of bone trabecula morphogenesis
Aspect: biological process
Evidence codes: IEA electronic annotation; ISO sequence orthology

Genes annotated directly (2):
- Enpp1 (ectonucleotide pyrophosphatase/phosphodiesterase 1): involved in, ISO
- Fbn2 (fibrillin 2): involved in, IEA; ISO

Genes annotated directly: acts upstream of or within, ISO (7):
Col1a1, Mmp2, Msx2, Sfrp1, Thbs3, Vegfa, Wnt10b
